retinitis pigmentosa 4
Rattus norvegicus, Alliance of Genome Resources disease annotations

A retinitis pigmentosa that has material basis in mutation in the RHO gene on chromosome 3q22.

Identifier: DOID:0110372
Synonyms: rhodopsin-related retinitis pigmentosa; RP4
Parent terms: is a autosomal dominant disease; is a autosomal recessive disease; is a retinitis pigmentosa
Evidence codes: IEA electronic annotation

Associated genes (2):
- Opn4 (opsin 4): implicated via orthology, IEA based on ninaE (Dme)
- Rho (rhodopsin): implicated via orthology, IEA based on RHO (Hsa), Rho (Mmu)
